Organism: Homo sapiens
Source: Harmonizome dataset NURSA Protein-Protein Interactions
Set type: interacting protein
Association: protein-protein associations by co-occurrence of proteins in complexes recovered using IP-MS
Measurement: protein complex by immuno-precipitation followed by mass spectrometry

Genes (1):
- ARID3B (AT-rich interaction domain 3B)

Gene list: ARID3A
AT rich interactive domain 3A (BRIGHT-like). This gene encodes a member of the ARID (AT-rich interaction domain) family of DNA binding proteins. It was found by homology to the Drosophila dead ringer gene, which is important for normal embryogenesis. Other ARID family members have roles in embryonic patterning, cell lineage gene regulation, cell cycle control, transcriptional regulation, and possibly in chromatin structure modification. [provided by RefSeq, Jul 2008] (NCBI Entrez Gene Database, 1820)
Link: http://www.ncbi.nlm.nih.gov/gene/1820
